Organism: Homo sapiens
Source: Matrisome Project master list (Naba et al. 2012, PMID:22159717)

ECM-affiliated Proteins (171):
COLEC12 ANXA1 SEMA6D SEMA3E LMAN1L MUCL1 MUC20 PARM1 CLEC1A PLXNA4 C1QTNF2 PLXNA3 ANXA10 C1QC SEMA3B CLEC18B SEMA6A CLEC4D ANXA4 ANXA6 GPC6 PLXNB1 CLEC11A LGALS3 HPX
PLXNA2 CLEC5A ANXA3 SEMA7A C1QTNF8 LGALS1 C1QL4 LGALS4 PLXDC1 SEMA4D LGALS2 LGALSL EMCN LGALS9 MUC12 CLEC9A GRIFIN COLEC10 SEMA5A GREM1 SFTPB REG1A CLEC3A CLEC1B LGALS9C
ANXA2 MUC8 SEMA4A SDC1 C1QL1 ITLN1 FCN1 REG3A CLEC4G FCN2 REG3G CLEC17A CLEC6A GPC1 CLEC18A SEMA6B C1QA MUC13 SEMA3F LGALS12 LGALS16 MUC19 PLXNB3 GPC3 CLEC3B
OVGP1 CLEC2B COLEC11 GPC4 PLXNB2 CLEC14A REG1B MUC17 CLEC4A MUC5AC ANXA9 MUC16 SEMA3C PLXND1 MBL2 MUC5B FREM3 SDC2 SEMA3G MUC3A SFTPA2 MUC6 LMAN1 ANXA8L1 SFTPC
CLEC10A OPRPN SFTPD ANXA7 LGALS13 SEMA4F ANXA5 MUC1 C1QL3 SEMA4G LGALS8 FCN3 MUC4 C1QTNF9 SFTA3 C1QTNF4 REG4 CLEC7A GPC2 CLC SEMA3D CLEC4M CLEC4F CLEC12B C1QB
SEMA6C PLXDC2 LGALS14 C1QTNF3 CLEC4C CLEC2A CLEC18C SEMA5B CSPG4 LGALS9B FREM1 C1QL2 SEMA4B CD209 SFTA2 ANXA8 CLEC2L MUC7 FREM2 ITLN2 ANXA11 C1QTNF1 SDC3 C1QTNF5 MUC15
SDC4 MUC21 CLEC4E ELFN2 CLEC12A CLEC19A C1QTNF7 CLEC2D PLXNC1 LGALS7 ELFN1 CSPG5 SEMA3A ANXA13 SEMA4C MUC2 PLXNA1 MUC22 SFTPA1 GPC5 C1QTNF6

ECM Regulators (238):
A2M, A2ML1, ADAM10, ADAM11, ADAM12, ADAM15, ADAM17, ADAM18, ADAM19, ADAM2, ADAM20, ADAM21, ADAM22, ADAM23, ADAM28, ADAM29, ADAM30, ADAM32, ADAM33, ADAM7, ADAM8, ADAM9, ADAMDEC1, ADAMTS1, ADAMTS10,
ADAMTS12, ADAMTS13, ADAMTS14, ADAMTS15, ADAMTS16, ADAMTS17, ADAMTS18, ADAMTS19, ADAMTS2, ADAMTS20, ADAMTS3, ADAMTS4, ADAMTS5, ADAMTS6, ADAMTS7, ADAMTS8, ADAMTS9, ADAMTSL1, ADAMTSL2, ADAMTSL3, ADAMTSL4, ADAMTSL5, AGT, AMBP, ASTL,
BMP1, C17orf58, CD109, CELA1, CELA2A, CELA2B, CELA3A, CELA3B, CPAMD8, CPN2, CST1, CST11, CST2, CST3, CST4, CST5, CST6, CST7, CST8, CST9, CST9L, CSTA, CSTB, CSTL1, CTSA,
CTSB, CTSC, CTSD, CTSE, CTSF, CTSG, CTSH, CTSK, CTSL, CTSO, CTSS, CTSV, CTSW, CTSZ, EGLN1, EGLN2, EGLN3, ELANE, F10, F12, F13A1, F13B, F2, F7, F9,
FAM20A, FAM20B, FAM20C, HABP2, HMSD, HPSE, HPSE2, HRG, HTRA1, HTRA3, HTRA4, HYAL1, HYAL2, HYAL3, HYAL4, ITIH1, ITIH2, ITIH3, ITIH4, ITIH5, ITIH6, KAZALD1, KNG1, KY, LOX,
LOXL1, LOXL2, LOXL3, LOXL4, LPA, MASP1, MASP2, MEP1A, MEP1B, MMP1, MMP10, MMP11, MMP12, MMP13, MMP14, MMP15, MMP16, MMP17, MMP19, MMP2, MMP20, MMP21, MMP23B, MMP24, MMP25,
MMP26, MMP27, MMP28, MMP3, MMP7, MMP8, MMP9, NGLY1, OGFOD1, OGFOD2, P3H1, P3H2, P3H3, P4HA1, P4HA2, P4HA3, P4HTM, PAMR1, PAPPA, PAPPA2, PCSK5, PCSK6, PI3, PLAT, PLAU,
PLG, PLOD1, PLOD2, PLOD3, PRSS1, PRSS12, PRSS2, PRSS3, PZP, SERPINA1, SERPINA10, SERPINA11, SERPINA12, SERPINA2, SERPINA3, SERPINA4, SERPINA5, SERPINA6, SERPINA7, SERPINA9, SERPINB1, SERPINB10, SERPINB11, SERPINB12, SERPINB13,
SERPINB2, SERPINB3, SERPINB4, SERPINB5, SERPINB6, SERPINB7, SERPINB8, SERPINB9, SERPINC1, SERPIND1, SERPINE1, SERPINE2, SERPINE3, SERPINF1, SERPINF2, SERPING1, SERPINH1, SERPINI1, SERPINI2, SLPI, SPAM1, ST14, SULF1, SULF2, TGM1,
TGM2, TGM3, TGM4, TGM5, TGM6, TGM7, TIMP1, TIMP2, TIMP3, TIMP4, TLL1, TLL2, TMPRSS15

Secreted Factors (344):
AMH, ANGPT1, ANGPT2, ANGPT4, ANGPTL1, ANGPTL2, ANGPTL3, ANGPTL4, ANGPTL5, ANGPTL6, ANGPTL7, AREG, ARTN, BDNF, BMP10, BMP15, BMP2, BMP3, BMP4, BMP5, BMP6, BMP7, BMP8A, BMP8B, BRINP2,
BRINP3, BTC, C1QTNF9B, CBLN1, CBLN2, CBLN3, CBLN4, CCBE1, CCL1, CCL11, CCL13, CCL14, CCL15, CCL16, CCL17, CCL18, CCL19, CCL2, CCL20, CCL21, CCL22, CCL23, CCL24, CCL25, CCL26,
CCL27, CCL28, CCL3, CCL3L3, CCL4, CCL4L1, CCL4L2, CCL5, CCL7, CCL8, CFC1, CFC1B, CHRD, CHRDL1, CHRDL2, CLCF1, CNTF, CRHBP, CRIPTO, CRLF1, CRLF3, CRNN, CSF1, CSF2, CSF3,
CSH1, CSH2, CSHL1, CTF1, CX3CL1, CXCL1, CXCL10, CXCL11, CXCL12, CXCL13, CXCL14, CXCL2, CXCL3, CXCL5, CXCL6, CXCL8, CXCL9, DHH, EBI3, EDA, EGF, EGFL6, EGFL7, EGFL8, EPGN,
EPO, EREG, FASLG, FGF1, FGF10, FGF11, FGF12, FGF13, FGF14, FGF16, FGF17, FGF18, FGF19, FGF2, FGF20, FGF21, FGF22, FGF23, FGF3, FGF4, FGF5, FGF6, FGF7, FGF8, FGF9,
FGFBP1, FGFBP2, FGFBP3, FLG, FLG2, FLT3LG, FRZB, FST, FSTL1, FSTL3, GDF1, GDF10, GDF11, GDF15, GDF2, GDF3, GDF5, GDF6, GDF7, GDF9, GDNF, GH1, GH2, HBEGF, HCFC1,
HCFC2, HGF, HGFAC, HHIP, HRNR, IFNA1, IFNA10, IFNA13, IFNA14, IFNA16, IFNA17, IFNA2, IFNA21, IFNA4, IFNA5, IFNA6, IFNA7, IFNA8, IFNB1, IFNE, IFNG, IFNK, IFNW1, IGF1, IGF2,
IHH, IL10, IL11, IL12A, IL12B, IL13, IL15, IL16, IL17A, IL17B, IL17C, IL17D, IL17F, IL18, IL19, IL1A, IL1B, IL1RN, IL2, IL20, IL22, IL23A, IL24, IL25, IL26,
IL3, IL34, IL36A, IL36B, IL36G, IL36RN, IL37, IL38, IL4, IL5, IL6, IL7, IL9, INHA, INHBA, INHBB, INHBC, INHBE, INS, INS-IGF2, INSL3, INSL5, INSL6, ISM1, ISM2,
KITLG, LEFTY1, LEFTY2, LEP, LIF, LTA, LTB, MDK, MEGF10, MEGF11, MEGF6, MEGF8, MEGF9, MST1, MST1L, MSTN, NGF, NODAL, NRG1, NRG2, NRG3, NRG4, NRTN, NTF3, NTF4,
OSM, PDGFA, PDGFB, PDGFC, PDGFD, PF4, PF4V1, PGF, PIK3IP1, PPBP, PRL, PSPN, PTN, RPTN, S100A1, S100A10, S100A11, S100A12, S100A13, S100A14, S100A16, S100A2, S100A3, S100A4, S100A5,
S100A6, S100A7, S100A7A, S100A7P3, S100A8, S100A9, S100B, S100G, S100P, S100Z, SCUBE1, SCUBE2, SCUBE3, SFRP1, SFRP2, SFRP4, SFRP5, SHH, TCHH, TCHHL1, TGFA, TGFB1, TGFB2, TGFB3, THPO,
TNF, TNFSF10, TNFSF11, TNFSF12, TNFSF13, TNFSF13B, TNFSF14, TNFSF15, TNFSF18, TNFSF4, TNFSF8, TNFSF9, TPO, VEGFA, VEGFB, VEGFC, VEGFD, VWC2, VWC2L, WFIKKN1, WFIKKN2, WIF1, WNT1, WNT10A, WNT10B,
WNT11, WNT16, WNT2, WNT2B, WNT3, WNT3A, WNT4, WNT5A, WNT5B, WNT6, WNT7A, WNT7B, WNT8A, WNT8B, WNT9A, WNT9B, XCL1, XCL2, ZFP91

Category: Matrisome-associated
Parent terms: is a Matrisome
Child terms with annotated genes: ECM-affiliated Proteins (171); ECM Regulators (238); Secreted Factors (344)
